# SOFALCONE

Organism: Homo sapiens
Source: Probes & Drugs

Targets (20):
- MAPT (microtubule associated protein tau): biochemical pActivity 5.15
- ADORA3 (adenosine A3 receptor): biochemical pActivity 5.26
- NR1I2 (nuclear receptor subfamily 1 group I member 2): biochemical pActivity 6.06
- LMNA (lamin A/C): biochemical pActivity 4.9
- SLC6A2 (solute carrier family 6 member 2): biochemical pActivity 4.58
- TBXA2R (thromboxane A2 receptor): biochemical pActivity 4.89
- ADRA1A (adrenoceptor alpha 1A): cellular pActivity 4.6
- ADRB1 (adrenoceptor beta 1): biochemical pActivity 4.68
- ADRB2 (adrenoceptor beta 2): biochemical pActivity 4.66
- HPGD (15-hydroxyprostaglandin dehydrogenase): biochemical pActivity 4.95
- AGTR1 (angiotensin II receptor type 1): biochemical pActivity 5.12
- OPRD1 (opioid receptor delta 1): biochemical pActivity 4.58
- OPRK1 (opioid receptor kappa 1): biochemical pActivity 4.92
- FFP: biochemical pActivity 4.2
- SLC6A3 (solute carrier family 6 member 3): biochemical pActivity 4.89
- CNR1 (cannabinoid receptor 1): cellular pActivity 4.96
- AR (androgen receptor): biochemical pActivity 5.21
- RORC (RAR related orphan receptor C): biochemical pActivity 4.85
- PGR (progesterone receptor): biochemical pActivity 5.03
- BLM (BLM RecQ like helicase): biochemical pActivity 4.62
